Organism: Homo sapiens
Source: Rat Genome Database disease ontology annotations
Evidence codes: IAGP association of genotype and phenotype

Genes annotated directly (1):
- TP63 (tumor protein p63): IAGP from ClinVar; IAGP from OMIM; IAGP from ClinVar PMID:10535733; 2 more

Disease: Primary Ovarian Insufficiency 21
A female infertility due to primary or secondary amenorrhea. Caused by heterozygous mutation in the TP63 gene on chromosome 3q28.
Identifier: DOID:9007285
Synonyms: POF21; premature ovarian failure 21
Parent terms: is a primary ovarian insufficiency
